autosomal dominant nonsyndromic deafness 22
Homo sapiens, Rat Genome Database disease ontology annotations

An autosomal dominant nonsyndromic deafness that is characterized by postlingual onset with high frequency progressive hearing loss and has material basis in mutation in the MYO6 gene on chromosome 6q14.

Identifier: DOID:0110552
Synonyms: autosomal dominant deafness 22; AUTOSOMAL DOMINANT NONSYNDROMIC HEARING LOSS 22; deafness, autosomal dominant nonsyndromic sensorineural 22; DFNA 22; DFNA22
Parent terms: is a autosomal dominant nonsyndromic deafness; is a familial hypertrophic cardiomyopathy
Evidence codes: IAGP association of genotype and phenotype; ISS sequence or structural similarity

Genes annotated directly (1):
- MYO6 (myosin VI): IAGP from ClinVar; IAGP from OMIM; IAGP from ClinVar PMID:12687499; 6 more
